Gene set: regulatory region DNA binding (GO:0000975)
Species: Drosophila melanogaster
Database: FlyEnrichr library GO Molecular Function 2018
Set type: genes annotated to a Gene Ontology molecular function

Genes (40):
Cdk9, erm, Ino80, Cph, CG9215, Taf2, sd, peb, Taf7, salm, ci, salr, Rbfox1, msl-1, Tbp, srp, CG17801, lz, zfh2, Taf1, sna, mael, Hinfp, bs, ash2,
CG31875, CoRest, htk, ken, Taf9, CSN4, Rbf, pnt, CG16779, pan, Mnn1, jigr1, Cdk12, CG5098, Rbf2
